Organism: Homo sapiens
Source: ChEA3 tissue library, retina
Content: genes co-expressed with the factor in samples of this tissue

Co-expressed genes (300):
SPARCL1, CSF2RB, LYZ, HLA-DMB, RGS1, CYBB, VWF, LY86, TRAT1, VWFP1, GGTA1P, LEP, METTL25, DNAI4, CCDC148, FCER1A, RP4-576H24.2, OR1E3, MTCYBP29, SNRPGP20, RP3-522P13.2, MTCYBP13, CD3E, WFDC10A, CLEC12A,
OR10K1, C8B, OR6N2, SIGLEC29P, OFD1P6Y, DGAT2L6, CES5A, RP11-702C7.2, SLC17A1, MUC7, MTND6P1, FLT1, MTND5P25, MTATP6P14, RP11-1217F2.9, BPIFA1, RP11-1217F2.18, MTND5P21, ENTHD1, TTTY25P, NXPE1, FYB1, MYL6P5, MTND4P20, RP11-31A23.1,
KIR2DL4, AC069542.1, OR6K6, CDY3P, SERPINA7, MTND1P27, RP11-114N19.5, FPR3, MS4A6A, MTND2P16, RP1-276J11.3, PRY, IL23R, CTD-3145H4.1, IRAG2, RP4-552O12.1, MTND3P22, AC009491.1, ZNF733P, MTND5P33, MTATP6P23, ELMO2P1, CST4, IL10RA, OR9I2P,
PRY2, MTND5P10, AC009541.1, MLIP, SLAMF1, MCF2L2, SLC26A5, RAB9AP4, MTATP6P9, LCP2, OR7E160P, OR4P1P, AC018717.2, CYP2C58P, LPA, ACOD1, RP11-42I10.3, OFD1P15Y, MTCYBP27, ZNF736P1Y, RAB9AP5, OR10J3, RP11-521F1.1, MTND2P20, NEGR1,
CXCL9, MTCYBP28, OAS2, VSIG1, OACYLP, VN1R78P, MTCO3P1, RP11-56P9.8, MTND3P20, RP11-521C20.1, TAS2R16, MTND4P4, OR6C4, OR11J5P, SLAMF6, AC108938.3, MTND4P1, CD53, HLA-DPB1, SPATA31D1, OR5AN2P, PRLHR, OR5AL2P, MTND2P19, MICOS10P4,
F8, RP11-109M19.4, MTND4LP20, OR4D8P, WARS2P1, RP1-69B13.2, PECAM1, DNAAF4, JAML, MS4A14, RP11-40H19.1, SPATA31C2, MTND5P6, CFAP61, VN1R32P, TRAF3IP3, OR4A48P, ICE2P2, CHST9, RP11-468N14.6, WDR31, CYP4F22, IGHV3OR16-12, RP11-550C4.4, MTND5P30,
PGBD4P1, EFCAB6, RPL5P21, WFDC9, PLEK, CCDC91, POFUT3, GAGE12E, OR9L1P, FGD5, CRPP1, PEX12P1, AC008565.1, OR6C65, POU2F3, MTCO2P5, OR52J3, HLA-DRB2, UPK1A, CDKL3, OR4P4, AOX2P, OR6V1, AOX3P, RP11-449D8.3,
OR10H4, CYP4A22, TOMM22P4, SIGLEC14, SMR3A, MYL6P3, OR6U2P, SPAAR, RP11-113C12.4, TEX9, HPSE2, WNT8B, IFI27, MTND6P19, TCEANC, HLA-DRB1, MTATP6P7, PARVG, EMCN, CTD-2370N5.3, PLCXD3, LRTOMT, HCLS1, RP11-530I17.2, MTCO3P8,
CTD-2593A12.2, OR4A10P, GABRA4, MTND2P6, FCER1G, LMO2, OR10W1, ALDH1A2, NAPG, RP11-665E10.1, GCSAML, MTND4P35, RP11-597K23.1, MTATP6P3, PRR23D1, NLRP13, CTSS, ZFP36, CXorf66, IGKV2D-26, ZP4, SIGLEC5, RP11-1299A16.1, STK33, RP11-84O12.3,
MTND6P24, IGKV2D-18, RP11-118E9.1, HNRNPA3P7, MTCO1P45, MMRN2, UTS2B, MTND2P13, FCGR3A, CTD-2325K12.1, ERG, CR1, CIITA, TTC39B, GPR183, ADGRG4, OR52N3P, GMFG, MSR1, MTCO3P7, SLC26A3, RP11-795A2.3, MTND1P28, CD8B, CYP11A1,
LY75, IL9, ELMO1, RP11-44K6.5, SBSPON, ERICH3, ABHD12B, HLA-DQA2, NR5A2, TACR2, ANKRD20A8P, CCL3L3, FGR, ADGRF5, PABPC1P13, TXK, AC112229.1, MTCYBP24, RP11-632K21.6, IGKV2D-23, SHROOM4, GYPA, MS4A18, SULT1C2P2, GIMAP8,
MAB21L4, DEFB132, DRC5, FOXR2, RP11-567M21.3, CD74, ICAM2, ANKRD26P3, WFDC3, OR2T27, CCDC175, MUC16, MTND6P9, FGD5P1, CEACAM8, OR4A3P, MROH3P, PTPRC, ARMC3, MDH1B, RP11-231P20.2, CYCSP30, MYOM3, TSPY10, RP11-210L7.1

Transcription factor: LTF (lactotransferrin)
